establishment or maintenance of actin cytoskeleton polarity
Nakaseomyces glabratus CBS 138, Gene Ontology annotations

Any cellular process that results in the specification, formation or maintenance of polarized actin-based cytoskeletal structures.

Identifier: GO:0030950
Parent terms: is a actin cytoskeleton organization; is a establishment or maintenance of cytoskeleton polarity
Aspect: biological process
Evidence codes: IEA electronic annotation

Genes annotated directly (3):
- CAGL0J05632g: acts upstream of or within, IEA
- CAGL0K12892g: acts upstream of or within, IEA
- CAGL0M11396g: acts upstream of or within, IEA
